# ZNF692 (zinc finger protein 692)

Organism: Homo sapiens
Source: ChEA3 tissue library, prostate
Content: genes co-expressed with the factor in samples of this tissue

Co-expressed genes (300):
STK36, ATG4B, ANKZF1, CAPN10, SLC4A3, STK11IP, PPOX, CRELD1, SLC26A6, WASH2P, CLK2, COL5A2, SLC23A3, RBM6, CDK5RAP3, GMPPA, DNAJB2, NAGK, WDR6, TTC31, IP6K2, AHSA2P, P4HTM, SNORC, COLQ,
ELMOD3, ZNF513, AC093838.4, IL17RE, NBEAL2, CCNL2, AUP1, CATSPERE, DNPEP, FAM78B, LAMB2, SLC6A1, ERCC3, CTDSP1, ZFAND2B, GJC2, PLXNB1, KHDC4, OXER1, GORASP1, FMO3, CLK1, FAHD2CP, UCN2, AL513523.1,
AL513523.2, EIF2B4, KCNK2, PILRB, AC093162.5, D2HGDH, CLEC4F, SEMA4C, MRPS18AP1, WBP1, ZSWIM8, SLAMF1, OR7E91P, PARP3, RP11-488L18.3, ANKRD53, USF1, EIF2D, UCN, OBSL1, XXCOS-LUCA11.5, USP21, LYG1, AP1G2, MICALL2,
PJVK, RP11-694I15.7, DMRTC2, COPS7B, ABCG5, RFX8, MRPL55, LPIN3, MLPH, TBX19, GCKR, ECEL1, TMEM150A, MATN3, RP11-382D8.3, STK25, AC097359.2, MPZ, AMT, ESPNL, ZNF251, STRA6, HSD17B7P1, MAP10, IL17RC,
DCAF8, CRYBA2, ARHGEF33, TTC21A, GDPD5, ENGASE, NDUFAF4P3, KRT8P15, ASPRV1, THBS3, IFT172, ADGRF3, VSTM1, TMC4, PFN4, CIMIP2C, HNRNPA1P59, FTOP1, CAPS, FASLG, RP11-29H23.6, APBB3, CCR3, SELP, HYAL1,
TMEM198, RPSAP16, UBE2E3, RP11-724O16.1, TMEM214, CXCR2P1, RP11-333E13.4, HOXD4, OSBPL7, RP11-949J7.8, RP11-456P18.2, INPPL1, NRADDP, MIA, RP11-488L18.4, PSEN2, OR2L13, ZAP70, NAA80, CRACDL, KLHDC8A, TNN, RECQL5, ZMYND10, RUFY4,
CYS1, CCR5, VIT, CD207, MOGS, RP11-175B9.2, METAP1D, RP11-195C7.3, NONOP2, TSNAX-DISC1, MTND5P25, HDAC7, ZNF444, ZPBP2, UNC13D, HOXD1, DOK1, MST1, LRRN2, RP11-290P14.2, ITGA10, UBA7, RPSAP18, M1AP, TIA1,
DRC12, CNPPD1, APOBEC3G, RP11-348H3.2, CD34, MTMR11, HOXD3, GPR55, AXDND1, PLB1, RP11-585F1.6, RP11-401N16.2, NPEPL1, CCRL2, FBLN7, CPT1B, SYN2, EFHB, CTSK, TACR1, TRIM67, FER1L4, TMEM44, SLC12A9, FCRLA,
ORMDL1, MTND5P27, DYSF, CACNA2D2, RP11-272G22.2, TMEM175, RNF207, CD247, FAM193B, DNAJC19P5, MSMP, AC013267.1, FAHD2A, SNX25P1, ANKRD13D, TMEM81, MAP3K19, PDCL3P6, HMGB1P31, RP11-562I5.1, VAX2, PTPN23, MED28P3, STAT2, PRPF3,
IDUA, NFATC4, RP11-488L18.6, DUTP6, CAPN9, TGIF2P1, RBM5, RP4-800G7.2, BEST2, CPZ, RP11-439E19.6, RP11-111H13.1, AP000705.8, DUSP5P1, OPN3, FCF1P7, RNF123, ENDOV, SEMA3B, RIMKLBP2, ICOS, PTOV1, MAST2, ACAA1, TNFAIP6,
DRAXINP1, ZNF672, WNT9A, GPR45, IHH, SH3RF3, PRR13P1, MSTO2P, SRSF5, TMEM94, PDCD1, ENTPD6, LOXL1, NLRP3, RP11-365O16.5, PAEP, POMC, DRC1, RP11-29H23.7, AC125238.3, CYCSP4, MUC5B, CREB3L4, ZNF248, GS1-304P7.2,
ZCWPW2, CDK15, RP4-631H13.4, HAPLN2, EML3, GBA2, RPL23AP23, RP4-612B18.3, DGKD, KRT86, POMGNT1, FAM177B, HMGB1P3, SNTG2, CDK10, KCNIP3, CNRIP1, SLC22A14, RP11-291L19.1, PIAS3, RP11-296O14.2, CIB4, ASS1P2, LCE5A, KLHDC8B
